GO term: gamma-aminobutyric acid signaling pathway
Species: Danio rerio
Database: Gene Ontology annotations
Description: The series of molecular signals generated by the binding of gamma-aminobutyric acid (GABA, 4-aminobutyrate), an amino acid which acts as a neurotransmitter in some organisms, to its receptor on the surface of a target cell.
Identifier: GO:0007214
Synonyms: 4-aminobutanoate signaling pathway; 4-aminobutanoate signalling pathway; 4-aminobutyrate signaling pathway; 4-aminobutyrate signalling pathway; GABA signaling pathway; GABA signalling pathway
Parent terms: is a cell-cell signaling
Aspect: biological process
Evidence codes: IBA biological aspect of ancestor; IEA electronic annotation; IMP mutant phenotype

Genes annotated directly (2):
- celsr3 (cadherin, EGF LAG seven-pass G-type receptor 3): acts upstream of or within, IMP PMID:21852962
- foxp2 (forkhead box P2): acts upstream of or within, IMP PMID:34650032

Genes annotated directly: involved in, IBA (8):
gabbr1a gabbr1b gabbr2 gpr156 plcl1 plcl2 shisa7a shisa7b

Genes annotated directly: involved in, IEA (5):
gabra2b, gabrg3, gabra1, gabrg1, gabrg2
